Organism: Homo sapiens
Source: Probes & Drugs

Targets (70):
- CDK1 (cyclin dependent kinase 1): biochemical pActivity 5.9
- TNIK (TRAF2 and NCK interacting kinase): biochemical pActivity 7.42
- GTPBP4 (GTP binding protein 4): biochemical pActivity 5.09
- PRKCZ (protein kinase C zeta): biochemical pActivity 6.24
- MST1R (macrophage stimulating 1 receptor): biochemical pActivity 6.8
- PRKAA1 (protein kinase AMP-activated catalytic subunit alpha 1): biochemical pActivity 6.2
- PKN2 (protein kinase N2): biochemical pActivity 6.6
- FYN (FYN proto-oncogene, Src family tyrosine kinase): biochemical pActivity 5.26
- EGFR (epidermal growth factor receptor): biochemical pActivity 5.9
- MAP4K4 (mitogen-activated protein kinase kinase kinase kinase 4): biochemical pActivity 6.3
- MAP4K5 (mitogen-activated protein kinase kinase kinase kinase 5): biochemical pActivity 6.8
- CAMK1D (calcium/calmodulin dependent protein kinase ID): biochemical pActivity 5.8
- PLK1 (polo like kinase 1): biochemical pActivity 7.2
- AKT2 (AKT serine/threonine kinase 2): biochemical pActivity 5.5
- DYRK3 (dual specificity tyrosine phosphorylation regulated kinase 3): biochemical pActivity 5.2
- GSK3A (glycogen synthase kinase 3 alpha): biochemical pActivity 6.36
- GRK5 (G protein-coupled receptor kinase 5): biochemical pActivity 6.2
- PDPK1 (3-phosphoinositide dependent protein kinase 1): biochemical pActivity 5.8
- MARK3 (microtubule affinity regulating kinase 3): biochemical pActivity 6.0
- FER (FER tyrosine kinase): biochemical pActivity 6.5
- PIM1 (Pim-1 proto-oncogene, serine/threonine kinase): biochemical pActivity 6.8
- STK3 (serine/threonine kinase 3): biochemical pActivity 6.9
- CAMK2D (calcium/calmodulin dependent protein kinase II delta): biochemical pActivity 7.5
- PRKCE (protein kinase C epsilon): inhibitor; biochemical pActivity 8.21
- PRKCD (protein kinase C delta): inhibitor; biochemical pActivity 8.89
- CYP3A4 (cytochrome P450 family 3 subfamily A member 4): biochemical pActivity 5.54
- TAOK1 (TAO kinase 1): biochemical pActivity 5.9
- CAMK2A (calcium/calmodulin dependent protein kinase II alpha): biochemical pActivity 5.5
- PDGFRB (platelet derived growth factor receptor beta): biochemical pActivity 5.8
- RPS6KA6 (ribosomal protein S6 kinase A6): biochemical pActivity 5.8
- PKN1 (protein kinase N1): biochemical pActivity 5.53
- PIM3 (Pim-3 proto-oncogene, serine/threonine kinase): biochemical pActivity 6.5
- BRSK1 (BR serine/threonine kinase 1): biochemical pActivity 5.6
- PRKCI (protein kinase C iota): biochemical pActivity 6.4
- ABL1 (ABL proto-oncogene 1, non-receptor tyrosine kinase): biochemical pActivity 5.48
- PRKG1 (protein kinase cGMP-dependent 1): biochemical pActivity 6.1
- CILK1 (ciliogenesis associated kinase 1): biochemical pActivity 5.17
- CCNA2 (cyclin A2): biochemical pActivity 5.64
- ERBB2 (erb-b2 receptor tyrosine kinase 2): biochemical pActivity 6.1
- CAMK2B (calcium/calmodulin dependent protein kinase II beta): biochemical pActivity 5.6
- AKT1 (AKT serine/threonine kinase 1): biochemical pActivity 6.3
- RPS6KA3 (ribosomal protein S6 kinase A3): biochemical pActivity 6.9
- KDR (kinase insert domain receptor): biochemical pActivity 5.9
- MAP2K1 (mitogen-activated protein kinase kinase 1): biochemical pActivity 5.5
- RPS6KB1 (ribosomal protein S6 kinase B1): biochemical pActivity 6.8
- CAMK2G (calcium/calmodulin dependent protein kinase II gamma): biochemical pActivity 7.1
- PRKD3 (protein kinase D3): biochemical pActivity 8.68
- PDK1 (pyruvate dehydrogenase kinase 1): biochemical pActivity 5.17
- CDK5 (cyclin dependent kinase 5): biochemical pActivity 5.5
- SGK2 (serum/glucocorticoid regulated kinase 2): biochemical pActivity 6.2
- PRKCQ (protein kinase C theta): inhibitor; biochemical pActivity 9.0; cellular pActivity 7.2
- PTK2 (protein tyrosine kinase 2): biochemical pActivity 5.08
- FLT4 (fms related receptor tyrosine kinase 4): biochemical pActivity 5.92
- MINK1 (misshapen like kinase 1): biochemical pActivity 7.74
- LTK (leukocyte receptor tyrosine kinase): biochemical pActivity 5.6
- PRKCH (protein kinase C eta): inhibitor; biochemical pActivity 8.21
- JAK3 (Janus kinase 3): biochemical pActivity 6.01
- AXL (AXL receptor tyrosine kinase): biochemical pActivity 5.04
- PIM2 (Pim-2 proto-oncogene, serine/threonine kinase): biochemical pActivity 8.8
- SLK (STE20 like kinase): biochemical pActivity 6.9
- PRKD1 (protein kinase D1): inhibitor; drug target
- JAK1 (Janus kinase 1): biochemical pActivity 5.14
- PRKCB (protein kinase C beta): inhibitor; biochemical pActivity 8.7; cellular pActivity 6.63
- LRRK2 (leucine rich repeat kinase 2): biochemical pActivity 5.9
- CLK2 (CDC like kinase 2): biochemical pActivity 6.92
- PRKCA (protein kinase C alpha): inhibitor; biochemical pActivity 8.68
- CCNA1 (cyclin A1): biochemical pActivity 5.64
- GSK3B (glycogen synthase kinase 3 beta): biochemical pActivity 6.15
- CDK2 (cyclin dependent kinase 2): biochemical pActivity 5.64
- PRKCG (protein kinase C gamma): biochemical pActivity 7.54

Compound: SOTRASTAURIN
